microRNA set: Lhfpl3
Species: Mus musculus
Database: miEAA, miRTarBase mature

microRNAs (5):
mmu-miR-691, mmu-miR-3074-5p, mmu-miR-26b-5p, mmu-miR-26a-5p, mmu-miR-370-3p
